Organism: Mus musculus
Source: Alliance of Genome Resources disease annotations
Evidence codes: IEA electronic annotation

Associated genes (1):
- Ctnnb1 (catenin beta 1): implicated via orthology, IEA based on CTNNB1 (Hsa)

Disease: exudative vitreoretinopathy 7
An exudative vitreoretinopathy that has material basis in heterozygous mutation in the CTNNB1 gene on chromosome 3p22.1.
Identifier: DOID:0080264
Synonyms: EVR7
Parent terms: is a exudative vitreoretinopathy; is a autosomal dominant disease
